GO term: secondary alcohol biosynthetic process
Species: Aspergillus nidulans FGSC A4
Database: Gene Ontology annotations
Description: The chemical reactions and pathways resulting in the formation of secondary alcohol.
Identifier: GO:1902653
Synonyms: secondary alcohol anabolism; secondary alcohol biosynthesis; secondary alcohol formation; secondary alcohol synthesis
Parent terms: is a alcohol biosynthetic process; is a secondary alcohol metabolic process
Child terms with annotated genes: ergosterol biosynthetic process (38); butanediol biosynthetic process (2); asperfuranone biosynthetic process (4)
Aspect: biological process
Evidence codes: IEA electronic annotation

Genes annotated directly (1):
- ANIA_11065 (terpene cyclase/mutase family protein): involved in, IEA

Further genes annotated to more specific terms (43):
- cprA (NADPH--hemoprotein reductase cprA)
- erg8 (phosphomevalonate kinase)
- idi1 (isopentenyl-diphosphate delta-isomerase IDI1)
- ANIA_11081 (uncharacterized protein)
- ANIA_01614 (class I SAM-dependent methyltransferase)
- ANIA_01593 (uncharacterized protein)
- ANIA_08249 (uncharacterized protein)
- erg4 (c-24(28) sterol reductase)
- ANIA_02158 (2,3-butanediol dehydrogenase)
- afoG
- erg13 (hydroxymethylglutaryl-CoA synthase)
- ANIA_08283 (sterol 14-demethylase cyp51B)
- erg9 (bifunctional farnesyl-diphosphate farnesyltransferase/squalene synthase)
- ANIA_05585 (3-keto-steroid reductase)
- erg12 (mevalonate kinase)
- ANIA_01901 (sterol 14-demethylase pdmA)
- afoD
- erg5 (C-22 sterol desaturase)
- ANIA_00521 (uncharacterized protein)
- hmg1 (hydroxymethylglutaryl-CoA reductase (NADPH) HMGR1)
- ANIA_06973 (sterol desaturase family protein)
- ANIA_07926 (uncharacterized protein)
- erg6 (sterol 24-C-methyltransferase)
- ANIA_04243 (putative 3-beta hydroxysteroid dehydrogenase/isomerase family protein)
- ANIA_08907 (sterol desaturase family protein)
- ANIA_07575 (C-3 sterol dehydrogenase/C-4 decarboxylase)
- ANIA_06386 (cytochrome b5 reductase family protein)
- erg4A (c-24(28) sterol reductase)
- erg10B (acetyl-CoA C-acetyltransferase)
- afoC
- afoF
- ANIA_04373 (uncharacterized protein)
- ANIA_03638 (sterol desaturase family protein)
- ANIA_02404 (DUF1295 domain protein)
- ANIA_00949 (sterol desaturase family protein)
- mcr1
- erg2 (C-8 sterol isomerase ERG2)
- ANIA_02830 (sterol desaturase family protein)
- erg24B (c-14 sterol reductase)
- ANIA_09275 (sterol desaturase family protein)
- erg1 (squalene monooxygenase erg1)
- ANIA_09288 (2,3-butanediol dehydrogenase)
- ANIA_06506 (sterol desaturase family protein)
